Transcription factor: ZBTB22 (zinc finger and BTB domain containing 22)
Species: Homo sapiens
Database: ChEA3 tissue library, ovary
Content: genes co-expressed with the factor in samples of this tissue

Co-expressed genes (300):
GOT2P2, TBC1D13, CMTR1, VSIG1, LRRC63, ANKRD7, EIF5AP4, RP11-488C13.1, RP11-325E5.4, GOT2, CECR2, RP11-346C16.1, PLD5, SLC60A2P1, RP11-1221G12.2, AC005477.1, MTCO3P13, TSC1, CTC-359D24.3, ARGFXP2, GOLGA6L5P, CTD-2623N2.3, AC018463.4, AC016582.2, OR6J1,
RP11-571M6.15, GPR52, TUBG2, UGT1A12P, DNAJC30, RP11-472I20.6, OR2T11, FAM90A11, CPHL1P, SIGLEC30P, RP11-545G3.2, RP3-472M2.2, TMEM220, RP11-10A2.1, RP11-790I12.6, HLFP1, TAAR3P, ARL6IP1P2, RPL32P35, RP11-38O14.5, RP11-618I10.4, MAPK6P2, GJB7, RP11-618N24.1, IL3,
AC019178.2, RP11-476C8.2, BIVM-ERCC5, RP11-151H2.3, NHP2P1, FRG2LP, CIROZ, RP11-35N6.6, IFIT6P, FCN3, KRT18P15, SETP6, CARD14, RP11-345P4.6, CFL1P5, MYL6BP1, AC013429.5, RP11-680L20.1, RP11-697H10.1, CTA-246H3.8, PHB1P7, FGGY, GRHL3, RP11-114M5.1, DUSP7,
USP21, ZNF596, PLA2G4B, U47924.6, MAPK6P4, G6PC2, RPL17P17, RPSAP21, PRR18, TPT1P5, MSX1, RP11-404G16.2, ST13P2, TUBB8P6, MRPL57P8, KRT18P9, SMYD1, RP3-375P9.2, POM121L14P, METTL15P1, RP11-429A20.2, MTND5P2, RPL7P35, AC062016.3, AKAP7,
NEK2P4, TSPAN9, ZNF583, ADAM3A, RAB6D, AC009967.3, LRRC46, CTD-2104P17.1, GOT2P3, RBM22P13, RP11-381O7.3, UBXN8, DRD1, CAPN3, VPS26B, DCAF8L1, GLT1D1, CSRNP3, PHB1P2, TEX29, ZNF646, RP11-322E11.1, AGGF1P1, AC004953.1, AP006285.1,
AP006285.2, FYTTD1P1, FOXI2, ACOD1, CYP4F8, RASA4DP, TNPO1P1, APOC4, HMGN1P14, ZNF454, ADAMTS7P4, SKP1P1, BOLL, RP13-75G22.1, NME2P1, IVL, CH17-53B9.2, RP11-320L11.2, TUBE1, TBC1D10B, GPR37, PRKACA, IRF4, C3orf22, CACNA2D4,
DHX30, FUZ, AMDHD1, TPCN2, DLEU7, ANKRD16, XXBAC-B562F10.11, UBE2D3P1, RING1, GSC, KIF28P, SAR1AP1, DNAAF4, CEP250, RP5-890O15.3, NFX1, FAM20A, SRMP2, LRRFIP1P1, MT1B, TAS2R31, ENOSF1, ZFAT, ILDR2, RP1-152L7.5,
RP11-58E21.1, ENO1P4, UGT8, SLC71A3P, WASH4P, VEZF1P1, DIPK2B, MTATP8P1, COX20, FAM227B, MINAR2, GATD1, SLC35D4, AL354822.1, MTND4P16, CFL1P3, PLCD1, PCYOX1L, AC002069.5, CLVS1, FRG1JP, FAM174B, FTOP1, URAHP, NCAPGP1,
RP11-10O17.1, RP4-569D19.5, TAS2R46, RP11-4K3__A.3, TMEM140, RPS4XP8, ANKRD19P, STMND1, PKD1L2, FAM231B, RPL5P5, RP11-324H7.1, RP11-110J1.2, MS4A4E, SLC16A2, RP11-308D16.2, XXBAC-BPG116M5.17, BOLA2P2, RTEL1, KLHL7, MTND4P26, ERICH5, HOXB13, ITIH2, MPZ,
EXTL3, ATP7B, RP11-298A10.1, PRR34, SLC41A1, OPA3, TMEM161B, LDHAL6A, KHNYN, DNAAF19, TBCEL, RP5-1000K24.2, SLC17A2, HSCB, CEP19, USP17L10, PHACTR2P1, RP11-974F13.5, BNIP3P41, CLEC18A, RP11-212D19.5, AKAP1, UROC1, RP11-480I12.9, SAA4,
PRR27, FBP1, GAPDHP55, FAM9A, AC004076.9, KRT18P36, PCDH11X, COX6B1P4, DMGDH, CDHR3, ZNF552, AL358113.1, CIMAP2, RPSAP36, CCND2P1, AGMO, TCF25, TRIM26BP, RP11-532F6.2, AC006386.1, AC012005.1, NEUROD6, FLJ42102, RPL21P122, GTF2IRD1,
GLULP3, ZNF512B, SLCO1B7, PLD2, ARHGAP35, FAM218A, GRM8, RPL7AP34, RP1-164F3.8, AC073551.1, TRBV16, AL360294.1, C2orf72, CES3, PA2G4P1, RETREG2, DTX3, ABCG5, MYBPC2, ENOX1, PACRGL, SPINK9, PLCG1, ATE1OSP, ADM2
